# Anterior polar cataract 2

Organism: Homo sapiens
Source: Enrichr library Rare Diseases AutoRIF ARCHS4 Predictions
Set type: genes associated with a disease
Resource: https://amp.pharm.mssm.edu/geneshot/

Genes (200):
HIRA, SENP3, TRIM28, PIEZO1, SRRM2, DNM2, DLST, PTPN23, UBR4, CMTR1, ERF, BLTP2, TMEM63B, ANKRD52, ACTN1, BAG6, TMEM214, SUPT6H, REXO1, SCAF1, PRPF19, PLOD1, CLASRP, PHRF1, MAFG,
RTEL1, HDLBP, LONP1, HTT, PPP6R1, OGFR, ISY1-RAB43, UBP1, POM121, PNPLA6, CNOT3, ATXN7L3, ARHGEF2, PRRC2A, CIC, WDR1, MYO9B, FBRS, RAPGEF1, KMT2B, MYBBP1A, INF2, DCAF15, PLEKHM2, CALR,
NDOR1, SUPT5H, TRAPPC10, PRPF8, DHX37, MYH9, GATAD2A, DOT1L, EIF4G1, FLII, PBX2, ARFGAP1, SEC16A, RPTOR, GAA, SLC39A7, CCAR2, FAM168B, ANAPC2, TAOK2, GTF2H4, SYMPK, APH1A, ATRN, PES1,
SMG5, RAB35, GAK, RANGAP1, LASP1, PLXNB2, UPF1, U2AF2, ATXN2L, HCFC1, ZDHHC5, CARM1, SLC12A4, NCOR2, CCDC71, LAMP1, SNRNP70, FUS, ABCC1, POLR2A, MGAT4B, NAGLU, SBF1, ILF3, ACTN4,
PTBP1, KLF16, TRIO, NPLOC4, ZNF865, GBF1, AP3D1, INTS1, TLN1, NACC1, CAPNS1, UBE3C, FHOD1, PACSIN2, HYOU1, RAD23B, CERS2, VAV2, CHERP, NFE2L1, KHSRP, DHX38, FAM120A, PKM, ZC3H7B,
IRAK1, NOP9, LRRC59, AKT1S1, KIFC3, CPSF7, NDST1, NUCB1, RAVER1, MINK1, TMEM259, NOMO2, FBXL19, TFE3, TRRAP, EIF3B, ACIN1, POFUT2, SRCAP, PVR, HNRNPL, SLC38A10, SEPTIN9, MCM3AP, RAB5C,
SND1, PCNX3, GCN1, SDF4, TGOLN2, LMNB2, SURF4, KDM5C, ATAD3A, SEC61A1, NOMO1, MAPKAPK2, UGGT1, KHNYN, RUSF1, HUWE1, INCENP, CHPF2, GANAB, GALNT2, FKBP10, AKT1, CLPTM1, FLNA, IGF2R,
SREBF2, P4HB, TBC1D9B, TRAF7, ABL1, HNRNPUL1, SLC4A2, FURIN, TAF15, SZRD1, VARS1, NELFB, CLUH, XAB2, CNOT1, INPPL1, EEF2, CDC42BPB, SF1, MOGS, HMGXB3, RRBP1, PRKCSH, SMPD4, STRN4
